Organism: Homo sapiens
Source: Harmonizome dataset HPA Tissue Protein Expression Profiles
Set type: tissue
Association: protein-tissue associations by differential expression of protein across tissues
Measurement: protein expression by immunohistochemistry

High expression (2270):
SNX15 ZNF77 DDX3Y ITM2A PHF7 CPNE9 STAT2 CHIC2 CHIC1 KYNU EDA2R DDX3X SSH3 GALNT16 RAPH1 EIF2AK2 PTK2 SRRD C5orf47 KLHDC7B PPIL4 SNX12 GDPD3 IL36A ACTN4
PLCXD2 SCYL3 RNH1 PFAS ZGLP1 LOC102723452 ZNF674 MAFF MAP3K5 SNAP29 THG1L RPH3AL HTR3B BLOC1S4 EMC2 SETD1B DNAJA4 CDK18 SHOC2 QRFPR CDS2 ADCY5 SH3GLB2 FOSB TRERF1
STK32C C2CD2L DMAC1 SLC25A24 LZTS3 STON2 PMS2 COMT DSG1 PRKD1 PDE1C BRPF1 GK5 REM1 ANP32E MAST4 ARHGEF37 PRKACB ITGA6 BRD9 ALX1 SOWAHC SOCS5 MTERF2 C6orf47
PFDN2 STAT6 MFN1 IGSF1 MAP3K21 PPP3CC PTGER3 PRIMA1 UPK3A GGA1 POLB ARID5A VCL PTCD1 PFDN1 ATP5MF-PTCD1 ASB8 MTF1 TWSG1 ZNF177 PHIP PRPH2 DUOX1 FRAT2 H1-7
ZNF655 ELMO3 PTPN20 CRTAC1 NMT2 MAK16 SLC47A2 MRPL27 CORO1B GLIPR1 RBM46 SIRT5 JOSD1 MX2 RAD17 TRIM3 PLPP6 CD47 GLUL TNFAIP2 HPGD LY75 CXADR PIR BHMT
HAS3 SYTL1 MSL2 CLTA CTSH LAMB4 FLOT1 METTL1 COL22A1 PABPC1 ERLN PPFIBP1 DNAH3 TXNDC8 UPK2 SNAP23 ARF6 APOH AURKB ZNF83 SOD2 TWNK SOWAHD TGM6 TMEM39A
RABGAP1L NME3 SOX15 STARD6 TFB1M KRTAP15-1 BCR CASZ1 REXO1 SPOP ELF3 DDX17 KCND3 CCNE2 SFXN1 SLC6A15 ADIRF TFPI SULT2A1 STRA13 DDI2 LRRN4 PCGF6 MOB4 PARP11
HAUS7 IFNGR2 GFPT2 DYNLT2 UPRT GPR143 GALNT10 LSM3 LPGAT1 CD2BP2 LAMA4 CNDP2 NOL10 NIBAN2 LURAP1 RAB43 PTPN3 UBR4 SLC1A5 GLDN B4GALNT4 RNF220 JUND PCDH19 PPFIBP2
TSPAN19 B3GNT3 LUZP2 DDX50 FLOT2 TMEM70 PRP4K AGRN SACK1H ADAM10 MS4A8 PI4K2A NIPA1 PRXL2A SH3YL1 RFX7 KAT2B TMEM263 STAT4 ACTR3B LOC102725475 SLC19A4P LGALS3 SEC61B RPGRIP1L
ATF7IP RBPMS SCO2 TWF1 NME2 SHC2 URB2 PPHLN1 ZNF367 GNRH1 NOSIP UGT1A6 LINC01545 RAB27B IRX2 TNS4 HNRNPUL2 TMEM175 NBEAL2 JAKMIP2 C1D CYP1A2 FGA ACTR3 CNGA2
RP9 SNRNP200 UPK3BL1 SUGP2 ICAM2 CHMP1A SLC2A12 KCNMB1 STK40 IL17RB ACER1 PLA2G4F DNTT SPRR4 MBD2 ALAS2 PROKR2 ATXN7 NUDT6 CNMD TRIB2 MMP3 ZDHHC17 CFAP92 GTSF1
MVP BLMH ELF1 RARB LGALS3BP FBXO38 SMN1 ZNF45 TOMM6 PDE4B USP13 INSM2 NIFK PPP2R2D PPP2R2C AGAP2 AMBRA1 FDX2 ZNF678 PDXDC1 CFAP157 ATP2B4 RRS1 ENTPD5 CASP6
C2orf69 KCNJ5-AS1 JMJD7 PLA2G4B JMJD7-PLA2G4B NEK11 GRM8 CLDN4 ULK2 GSKIP CEBPA DICER1 ITGAV NDST2 RBM28 ERICH4 CCDC28A ANKRD62 CDH18 SAMD10 TLE2 RABEP2 TMCO5A OSTF1 YTHDC2
SLC25A40 PTEN MFF KIF3B SLC39A10 ZC3H12A ARL6IP6 PHLPP1 GDAP2 GPRC5C MEGF11 HS3ST2 COIL EXOC1 PPIA APOL2 MFSD11 CCNP GOT2 TSPAN1 BTBD6 WDR59 PKD2L1 NUP93 ATPAF2
TPM4 TRIM13 RIPPLY3 FGG S100P GAS8-AS1 EPGN TM7SF3 NID1 BRD1 SLC2A10 AGPAT4 DUSP19 ZFP64 TMPRSS11B PKM MSTN SLC22A4 GDF15 HIBCH BCAM HBQ1 DUSP13B MSX2 SF1
SMCHD1 TMEM45B VSIG1 RARS1 IL18RAP NXPH2 AKR1C1 NOTCH3 GPC3 SGF29 TEKTL1 DHX15 POF1B ACAA1 TSN NAPRT ARRDC1-AS1 TSG101 S100PBP THUMPD3 MAGEB4 MNAT1 MYOC SERPINA7 ERAP1
ATF7IP2 HCAR3 HCAR2 FBN3 ITGB4 USP17L21 USP17L22 USP17L20 USP17L2 USP17L5 USP17L24 USP17L19 USP17L17 USP17L15 USP17L13 USP17L12 USP17L11 USP17L10 USP17L18 TAPBPL ASIP FIBIN BZW2 NPLOC4 ARMC1
PABPC3 ALDH4A1 YIPF1 DDX39A OTX2 AIRE USP24 F11R ZNF682 PTGS2 ANXA11 RPS5 RNF128 PCOLCE2 BIN3 RIPK1 BRINP3 EHBP1L1 C6orf58 GSDMB BAIAP2 DMBT1 ERBB2 GPX2 DMRT2
CCDC17 TMEM94 TMSB4X VPS13B UPK3B DNTTIP2 CHD3 SMAP2 ZYG11B VBP1 NOLC1 CHRM4 PBDC1 EID2B ARPC3 SUCO TXNDC17 FIRRM LPP CFI PKD2 NAA25 SNCG AKR1C2 BCAR1
SF3B6 ZNF672 TBC1D2 EGR1 SLC9A6 GLMN AHCY EMG1 SYNDIG1L ZNF436-AS1 GTF2A1 WIPF2 API5 SNTA1 PTGES GRN ZFYVE27 CRIP2 PACSIN3 IRF2 KRT13 MMD2 FMR1 USP16 KLKB1
TAFA5 BTN1A1 TRIM42 RIMS1 COL9A3 CARMIL3 GIN1 ZKSCAN3 ZKSCAN4 LRRC1 CEPT1 NOP2 WRNIP1 RBM41 FAM227A VARS1 MAGEB16 SHISAL2A LPAR6 TRIM59 GSTCD RAG2 DAW1 LZTS2 RPS6KA5
C1QTNF8 MACO1 CAPZB F5 OR6B1 RHAG UPK1B RIPOR1 PGBD4 SRD5A1 FBXL13 FAM9A WWTR1 GALNT17 STAT1 BTBD7 AFG2A GRIPAP1 MMP10 IL15RA TOP3A SGPP1 STS TREML2 PTRHD1
ACADSB MIB1 COL2A1 PLPPR2 SHLD2 LINC03124 CDRT15P3 GAPVD1 ASPH NXN ZNF462 FOXA2 MPHOSPH10 ZDHHC2 CAPG SKA1 NOTCH1 RRP8 GLT1D1 CLDND2 OTOR LXN TXNRD1 TRIM31 COG4
TNFSF10 XKR6 UPK1A ADGRL3 TJP2 OTOP3 DNAAF5 CASP3 TRIM33 ZNF695 GATA3 IZUMO4 LARS1 ZNF512B IFI6 SMPD1 LOXL2 ASTN2 DENND4C POLR3C FUCA1 CCNH FSCN1 DTHD1 GNG11
EIF2B5 MBLAC2 IDH1 NDNF GART PDXK SNX18 SLC18A2 CLDN1 MANBA GMPR2 KRT75 OAS3 CYP46A1 LINC02875 RNF2 CPA5 TRIM49C MRPS30 MCTS1 NACC1 INPP5F ALB RSRP1 WDR62
PTCD3 LOC102724876 ADCY7 CFAP96 CD151 PLEKHF1 SECISBP2 MAP4K5 KLHL25 TRAF4 MIDEAS SLAMF6 ZNF174 GPR149 SSH1 RABEPK OR6N2 PLA2G6 COPS6 ABCB6 NF2 DUOXA1 CXCR6 ALDH5A1 BDKRB1
S100A11 TMEM119 ZDHHC24 EPB41L1 DDX6 PRSS23 ZNF217 SCRIB IL7R PCDH8 NWD1 IL6ST LIPH VPS11 UFSP1 NABP2 SRGAP3 SCIN PRMT5 IER3 CNST POU1F1 AUTS2 PDCD5 RAB9A
SNU13 PRR11 PXN NAPEPLD C12orf71 CHRNA10 PIK3C2B PRPF40A EIF3F PCARE WDR89 PYGO2 NSUN3 GOLM1 SLC22A14 GHITM ANXA10 PRKAA1 LMBR1L ADRA2C NANOS3 SAPCD2 PKP1 ATRN SQSTM1
P4HA2 TRAPPC8 CHRNA1 ASH2L PSMA3 OSBPL3 ACAP1 LYPD6B LPA TMEM245 BLNK TPD52L2 ARHGEF16 GIPC2 KCNE1 UBALD1 UNKL BPNT1 RPAIN GCN1 CCDC38 AKAP9 COMMD5 KNL1 SAP18
REST IL20RA THRA PCIF1 TTC23 FLNA LRRC40 C21orf91 PPARG FYCO1 GALT GNL3 SDC1 PLCG1 ZNF438 RNF170 ADCY1 AZIN2 TEX15 STON1 STON1-GTF2A1L RAB9B C1orf226 COL13A1 RXFP1
CLDN12 ZNF286B PPP4C IRF9 ZMYM2 SH3GL1 NLRP2 PPP1R21 MAD1L1 CNR2 UBE2H OTUD4 KRT71 MLF1 ARHGAP11A LOC102725513 CHRD OLFML3 SOD3 EPCIP TMEM60 MDFI GFOD2 CA11 KTI12
RPS16 WDR76 MAGEA10 TBKBP1 EI24 KMT2D FHDC1 ERP44 TMC4 IFI16 ANKRD10 FOXJ2 DDX21 ZNF891 ZNF581 VPS26A VAT1 GLB1L3 NRK NALCN NWD2 PLAAT3 PLAAT2 PKIA ELP3
CMTM3 TIMM9 TNK2 CMC4 PRDX3 MAPK8IP3 PAQR9 TMC1 CARD6 KLHL26 ZNF638 MSTO1 ARMC9 PTPMT1 TGIF2LY TPP2 SNX9 WDHD1 TBC1D26 ASTE1 POLR1C PITPNA PITPNB DOCK8 OTUD3
OR2K2 SVEP1 NUCB1 APOBEC3G ADGRE3 ZNF132 HIPK1 CCDC6 CENPT SIRT1 SLC35E2A CROT HOATZ NLRP3 SF3B5 DMAP1 TMEM47 NSDHL ASAH1 LRRC3B MDN1 LINC01098 SAMD12 OR10X1 ENSA
RET RAI1 COL19A1 JUP COL4A1 PKP3 UBE2D4 UBE2D2 UBE2D3 UBE2D1 GNB5 DHX34 VPS29 TECPR2 CHMP2A CCDC149 EIF4G2 CLBA1 HMGCS2 CD300LD-AS1 HMGXB4 MYO1E KRTAP9-8 KRTAP9-9 KRTAP9-2
KRTAP9-3 KRTAP9-4 KRTAP9-6 KRTAP9-7 VPS35 TBL3 KBTBD7 SIM1 IL25 FAHD1 CLK1 RPL19 DCK KCNN3 CENPV NHP2 NR2C2 EXD1 ZDHHC18 NXF3 DBN1 IFT46 APIP PRICKLE2 TRIM37
ICA1 KRT74 REN PKD1L1 USP28 TKT MECR YIPF4 SACK1B ZFYVE9 ZYG11A DCTN2 DYNC1I2 HSPA1A ZKSCAN1 ELF2 LIMCH1 DUSP5 PEX13 FOS PHKA1 FMO5 NOM1 SERPINB5 LRRC69
LRRC17 SMARCAL1 PMVK GATA2 PKNOX1 HK1 FAM120C CAPN15 MTFMT FFAR3 FKBP7 LSMEM2 MAML2 STX4 UCHL3 C22orf23 EBPL GET3 RPS6KA2 TIMELESS DIS3 UHRF2 NPIPB8 REEP5 HSPA1B
NPIPB15 TAX1BP1 CLDN5 PDS5B PAK5 SULF2 AXDND1 TMEM190 SPMIP8 LOC100652824 DNAJC18 SHISA3 ABCB4 RASGEF1B GPBAR1 TSC22D4 TP53I3 RAC1 NUDT7 PLA2G12B CEBPG ING4 RHOA STK24 GTPBP10
DECR1 ARHGEF2 MS4A5 CCDC89 GPBP1 GPR160 MTMR2 BRD3 CCDC144NL ACSM6 ABCC9 SLC9A8 TMX1 ARMH4 TIMM10B KIF5A CD46 OSR2 ANKRD46 SRSF12 MIS18BP1 DLGAP1 MCM5 BCL11B STBD1
MRPL22 ZNF502 NREP FAM170B SERHL2 RHEBL1 GRIK1 MYO5A ZNF780A ZNF780B RYR2 ZNF691 SRSF7 DZIP1L GPR19 SUDS3 TSLIG3B PLCD3 ZNF71 FAM131A INPP1 FOXC1 TUBA1A SP100 RBM12B
VPREB1 CCIN FAM222B BCAS1 TTC39A SELENOH NAGK ACVR1B CTTN CD1B ASAP2 PBX1 PRICKLE3 PPIP5K2 BAIAP2L1 RAB11A ERICH2 PCBD1 AURKAIP1 RIPPLY2 DMAC2 FRMD7 ARMCX5 RAB3IP KRT9
CASP8 TAF8 COMMD3 KLHL31 EML2 AFTPH ANKRD30A FBXO45 CDK14 ASS1 STRN4 PDE8B APRT ATN1 ZSWIM4 CFDP1 ZNF778 BLTP3B SWAP70 B4GALNT3 TENM3 SLC29A2 PLXDC2 FLJ20712 PRSS33
GATD1 PALMD LIN54 ZC3H15 NFU1 OSBP KRT7 EXOC7 NUDT12 PDE9A TEKT1 MRI1 MARCHF3 RAB2A RCC1 CDKN1A BUB3 POMP VTCN1 TENT5D ASB2 TSPAN6 CCT4 WDR12 CILP
PGBD2 EIF4H SNX21 LSMEM1 PRXL2B EIF4G1 PFDN5 PKMYT1 COA1 COLGALT1 GRHL2 ATXN2 AMZ2 CASP5 PFKL MIR4640 CCDC124 TACSTD2 NT5E CYB5A SHMT1 NOP56 BIRC3 AKAP10 DNAJC17
CAPN2 COX4I2 MYO6 MXD4 FNDC9 ESYT2 ZNF507 CLIC6 POFUT4 KNTC1 RASSF4 GDI2 GARIN1B TMEM187 LNPEP RP2 SEPTIN9 AGMO ZNF532 APOBEC3C GNPNAT1 GABRP FAM120AOS POLR3K ZBTB5
PTPDC1 STX12 FTSJ3 NOP16 SUGCT KRTCAP3 POLD3 AP2B1 CCDC22 OR1Q1 FHOD3 SHROOM1 KRT83 PAG1 CARD11 PLCD4 CCAR2 FSAF1 GAB3 CASP10 GJB2 KNG1 LTA4H MTHFSD MON1B
B3GNT5 RAD54L IFNLR1 TBX18 GAS1 ZCWPW2 PTAR1 RPL10A AKR1D1 GYS2 ZNF746 ZNF684 ARID1B PEX26 LAGE3 FN3KRP TTC17 PHLDB3 SREBF2 ROCK1 TMEM209 MUS81 ZFP30 TEKT2 CCDC92
RERG TMC7 TP63 MYO1H FAM216A KIAA0232 RPL35 PGAM1 PGAM4 PDLIM1 IRAG2 SEMG1 CTSB H2AP ABCC11 HPF1 MAGEB17 LARGE1 UQCRH MPHOSPH8 RAD21L1 SCUBE1 TM9SF2 CFAP20 PCP4
HGSNAT MIER1 SFMBT1 ATP7A TRIM22 NSUN2 ALG13 LRRN2 SDHA ZNF827 CATSPERG PRMT7 ARPC1A CACYBP MRPL10 FOXQ1 NUDT14 PLCB2 ZNF12 LRRTM1 EXOSC3 BCL11A PNPLA3 PLEKHA4 PET117
SPZ1 C9orf78 SLCO4C1 PCCB RABGGTA SMARCA5 LINC02868 NDUFA8 SFSWAP CAMKK1 B4GALT4 CAPN5 DNASE2 GUCA1C RACGAP1 NMT1 RPL21 LOC151174 SDHB MNMIP1 PDZRN4 CDH3 SERAC1 MXRA5 PSMD5
POGK RGS19 MIEF1 TAF4 PPP1R36 NCBP1 SPATA9 SH2D3A NANOS1 SYK RPS2 LHFPL4 GJB1 MORN3 PLAAT5 C6orf15 LMO7 GATAD2B CRP SLC15A3 CIP2A ST3GAL4 LZIC PIDD1 SMLR1
LOC100509457 C6orf120 NFRKB ESPNL POFUT2 SENP8 TMBIM6 DOCK6 ABHD3 PRDX2 NPIPB11 ZNF454 IL22RA2 ENAH ZBTB7A SRPK1 DFFA TMEM196 MAT2A PDAP1 ATP11AUN SLIRP ZBTB7B RHBDD1 FREM2
RINL RBPJL DRC4 PARD6G PHF12 TRIM29 CCDC28B LINC02907 LRBA ERC1 CCT6A VAC14 HOXB7 CEP170B AQP8 MAP3K7 ADCK1 HSPA2 SKOR2 NCOA3 RRP7A ARHGEF11 PRDM2 PARP2 TGFBR3
BCAS4 CDHR1 SCNN1B KRT31 TCEAL8 OLR1 ANKRD22 KCNH3 ZBTB49 DYNC1I1 HSD17B6 TULP3 MMP14 GPR135 CAMK1 PGGT1B WDR7 CLASRP HRAS DTNB HACD3 FAM151A PLCD1 RGS22 TMEM215
NGFR UST GPR156 TRABD2A TRABD2B BAK1 GMNC PPT2 FKBPL BCAP31 TMBIM1 CAPN8 MKS1 LOC100506403 RUVBL1 CLEC11A CNOT12 MATCAP1 LOC101929618 RNF44 PCBD2 BTBD1 LAMA1 C11orf96 ARAP3
ANKRD34B GATD3 NPIPB3 NPIPB4 CD274 USP54 CBX2 PIGR LAD1 NTPCR ARLN MEIS3 MCRIP1 C1QL2 RAF1 KRT5 TYW1 SEPTIN10 DERL3 PSMB5 CRBN STARD5 TCIM FHIP2B KIF2A
BICD2 FBXO44 PADI3 RRAGC NHSL3 AMN B4GALT2 SEMA5B SYTL2 TCEA1 HEXD MTHFD1 RAB41 FES NHLRC3 EPHA1 LRGUK GLT6D1 NAT1 TUBA1B TESK2 LOC102724054 STAMBP AGR2 UBXN6
B3GLCT STK33 GIGYF1 NDEL1 CCNT1 FXN RBM39 PORCN FAM221A RGS4 HOXC5 PCBP1 KRT24 PPL SLC26A10P TRMT10A LRRC34 MPP3 HOMEZ OR5T1 EDC3 DMRTC2 NIBAN1 ZFP14 FAM107B
SORD PDK2 SLC9A1 PPP2R5B ADAMTS9 ARHGEF28 REEP4 PLEC HOXA11 GDF6 ATP5F1B LDB2 ZNF649 MARK1 CSTF1 KLHL18 BABAM2 DDIT4L SETD9 SMAD9 PPP1CA CBX6 RNF111 PTPN14 EDEM1
COMMD10 IRX1 RIGI ZFYVE19 SNX10 ADAT2 TLR3 NPIPA5 NPIPA7 NPIPA1 NPIPA3 LIPE NUP133 SLC8A3 FRMD1 SLC9B2 RAB44 CYP7B1 BCL7A CTNNA3 CAND1.11 MEIG1 LINC01555 ZNF157 FIP1L1
EIF3L UBAC2 KCNJ4 LPAR3 TNIP3 ABCB8 MAPK15 BARD1 UNC5CL NIT1 TADA2B MIR3620 SGK2 CASP1 PES1 PPA1 TPRN ANGPT1 PRPF6 RBM23 PLEKHG4B CAMK1D WDR54 ITGA9 LAMP5
ZPR1 GEMIN2 ARHGAP44 ESS2 ERAP2 LOC102723386 BBS5 SRCAP SLC25A33 CIMAP1D FAM20C DACT1 GPNMB GLT8D2 ZXDB ZXDA TBX19 ATP2A2 NCR2 NR3C2 AGK ZSCAN22 PRICKLE1 ZBED8L ZBED11
CDK16 PTGR2 REXO2 NRG2 RSL24D1 SON C14orf119 FHL2 PYGL CDKN2D ARL8A ZBED3 MRPL50 SCN2B ZNF333 EXTL2 CGN ASIC2 TENM1 TRO LCORL PTK7 GLRX2 RPS15 ZNF662
IFNAR1 MOGAT1 WHAMM SLC24A3 CDH23 MAGEB6 SPATS2L RELA TFRC VIT RSF1 HSBP1L1 USH1G SLFN5 PON2 TSR2 PRKCD FGFR3 SH3BP1 COBLL1 MRPL53 NRDE2 MYOM3 FRS2 DRAM2
TMEM74 ARHGAP22 FAP SSR3 SLC9A9 TSEN54 ZNF860 EVX2 HDHD5 PRKAB2 COX6A1 TTC24 ZNF235 MCHR1 FBXO43 NSUN7 U2SURP DRC11 SPAG9 EDDM3A LHX5 EML4 TMEM41B SLC35H1 SLC35B2
FBXO7 CD2AP CHMP7 FAM193A PALS2 TXLNA CEP78 SERINC5 GMPR NXF5 SNRNP25 FGD5 NCOA5 PMM1 FADS6 MRGBP TRIM24 CYCS ZMPSTE24 KLRC3 PAFAH1B1 CPXCR1 CHMP5 BAP1 ATP13A2
CREBBP DCANP1 PPP2R3C SACK1F TNFAIP3 GPR173 THRSP SLC66A1LP DNM2 RPP30 CLPSL2 HAO1 DHDDS KDSR RAB3GAP1 PCNX2 PEBP4 MBD3 TBCA POC1B SDHAF2 HID1 OTUD5 TRIP12 CSTB
LAMTOR2 HEBP1 SLC6A6 KRR1 CATSPERB MGAT5B LZTS1 SMC1A THAP12 ZHX3 STX2 POLR1D PC CORO2A EBAG9 PARD3 PKP4 RBP4 WEE1 ADI1 PPWD1 TGFBRAP1 KRT8 ADAMTSL5 LOC100507670
MTRF1 MSRA EIF5A ANKS6 CARD14 DUSP10 APOL5 BTNL2 CIAPIN1 ITGA2 TPCN1 SMPD2 TERB1 HDAC6 TMEM131L IPO13 PCDHB7 BBS9 SRRM3 HSD17B2 HSPA8 UBA3 MAN2C1 RBM3 ZNF322
PCGF1 FUT6 FUT5 FUT3 MAP3K11 TMED2 NDUFA13 SENP2 REXO4 TST NLRP13 EHF IFT20 FCMR TMTC1 CNKSR3 SKA2 ETFBKMT PLP1 TREM1 FAM9B MRPS28 COP1 FAM180B ZC3H14
ZBTB48 MBOAT7 OSCP1 PROM2 PAXX MRPS7 NSUN6 SAMD13 CERKL KIF24 ACSS3 LINC01565 SRMS EFNB1 PRDM6 P4HTM B3GNT9 CHRNB1 CLDN9 CLDN6 GLS2 SYNJ1 RITA1 MSRB1 SAYSD1
NUP43 PCNT ELSPBP1 SIN3B LONP1 SELENON MYO1A VIPAS39 LRRN3 MTA3 SLC25A21 AKNAD1 KATNB1 WTAP RADX AASS RAB2B LGMN ACADS NCKAP5L GPAT3 LIG3 INCENP L3MBTL3 ITGB6
ALDH1B1 SUMO3 ZNF33B ZNF33A SURF6 RPL13 ZNHIT1 REPIN1 DPY19L1 MRPS17 RGS17 ICMT UPF3B CHCHD2 GRWD1 KIF2C ZNF324 C4orf36 MAPK1 DIPK2A C18orf32 EPS8L2 IVL U2AF2 MARVELD2
VMO1 BAX SERPINF2 GPALPP1 FAM222A CCDC158 UQCC4 FHIT C1QTNF9 C1QTNF9B ERG28 AKT2 TANC2 NEO1 FAM13B MANSC1 ORAI3 P4HB RPRML MPL CRYBG1 LYSMD4 STK38L MRS2 SERPINB4
DUSP12 RBM4 CCDC117 TSC22D2 TAGAP SLC25A1 LSM14B USP47 SYPL1 KEL PACS1 GBP2 SLC11A2 RTP2 PIPOX FADS2 PLEKHF2 KDM4E TMEM39B MPHOSPH6 PPP1R11 ZFHX3 DEPDC4 NAV2 KANSL1L
MICALL2 ALDH3A1 ATRX POU6F1 RALY HYPK ATXN2L CBLL1 TBC1D12 KICS2 RSPH14 HMCES EMX1 CLIP1 BRWD3 IKZF5 SLCO5A1 MIR224 MAPK13 EGR4 MPPE1 TRUB1 OBSCN CD44 CALCOCO2
NYNRIN RNF222 DCUN1D3 NDUFS4 FLVCR2 UCP2 COA5 NUDT17 VAPA FXR2 KIF1C PPIE PHF3 ZC2HC1C KIF14 ZNF143 LRRC39 FXYD5 PRPF3 MARS1 RPS4Y1 RPS4X PPARD CHD5 ZSCAN12
SEPHS2 HCCS CERS4 KRABD5 DMTF1 TMTC2 TM9SF4 TSPAN8 OR52E2 FXYD7 VAPB ALOX15 JAKMIP3 PLPPR4 CCDC140 SNHG28 PRR7 CFD KIF12 IL18 ADD2 SERINC4 KLHL13 KLHL9 TTLL12
MORN4 MME TASP1 STKLD1 ITPR3 LY6D RTRAF AP1G2 PSPN TMEM165 UTP18 TAF1D FIGN DDX46 PTTG1IP TRMU ARMC3 PARP8 GNPTG PLBD1 RAB30 ABI1 VDAC2 ZNF570 UBR3
GNG12 RBMS2 LGALS9 AP1S1 NELFA TRPA1 CD59 ILRUN KPNA7 PLD4 ANKRD34C NCK1 MEI1 POLR2A GTF2H1 SIPA1L3 TPP1 C1orf185 RTP4 MAP3K13 ABCG4 SLC6A8 FCHSD1 POLD1 PATL1
C5AR1 TMPRSS3 TRAF6 MAP3K15 DMAC2L KIAA1191 NLRP4 SERPINB3 CHPT1 EIF2S2 TCF23 TRIP4 HSPB1 AKR1C3 PVRIG INPP4B NPR3 SSC5D KHDRBS3 CWF19L2 SALL1 HK2 NEUROD1 S100A1 PTCD2
HSPE1-MOB4 GRIK2 IP6K3 PPP1R12C TBC1D19 SAMD4A CSRNP2 ILDR1 RGPD1 FIS1 TSEN15 GJD3 GALNT7 CRYM IP6K2 CYP2R1 C7orf25 MRPL34 ENO1 VPS28 ID4 CHCHD6 RASD2 WDR72 DDO
DOCK11 SCCPDH GARIN5A TMEM26 BTN3A3 CFAP119 UNC93A GTF2F2 ASXL3 ZNF148 THEM6 RANBP2 CBR3 PTPN2 PPP1R3C HEMK1 HOXA5 PEAK1 FAM162A FLII ZNF135 AK8 DARS2 FAM217A ACOT6
ZNF837 EVPL ZNF461 MGC34800 MAGOHB FCHSD2 ERGIC1 ITGA3 RFPL4AL1 RFPL4A C1orf94 FAT2 PA2G4 ABCD3 PHF13 GTF2H3 MAGOH LCN8 GDNF ATP6V1A KRT20 TMEM177 PEX2 SPINK8 USF3
PAPOLA THNSL1 FAM177A1 CAPNS1 CYSLTR2 DLX6 PNRC1 PIK3IP1 SSR1 FOXA1 SHISA2 NQO1 PMF1 GAL3ST4 EFHD1 VSIG8 TMT1A TRIM38 NINL C1orf116 NAXD ARHGEF10 SERGEF C12orf76 PLEKHM2
ABTB1 ATP6AP1 CDAN1 SERTAD2 CTSE HDIP1 TBC1D4 IRX6 NUTM1 SLC6A13 PPM1K DGCR8 NCAPG2 DNASE1 AP2M1 SLX4 LINC01558 PSMD2 UROD PTPA PDIA4 GSDMD PPP1R12A PINK1 ASCL4
CTSF SLC15A1 FEN1 CARMIL2 CHST8 C17orf75 SLC44A3 BAG1 COPS9 GM2A FOXD3 ZBED4 LRRC14B TSTD1 POMGNT1 CENPB GALNT1 SUSD5 CHRNB3 SNRPD3 MAST2 CDH26 KCNRG RPS14 EEF1AKMT1
PPP1R10 CNNM1 CCT5 HIBADH BRIX1 HLA-DOA ETV3 PNRC2 MCU VEPH1 RPF2 PPID MED18 POM121 ZNF569 ERN2 MTMR10 PFN2 GGN XPC LIMA1 TRAPPC3 FIG4 OCLN ITGB1
FGFR1OP2 HSF1 CDC42BPG ATP5F1C NKAIN1 CST9 POLR2H SHISA4 ZNF830 UTS2B SPEM2 PLA2G5 KCTD20 STARD10 TM2D1 CLDN7 FDFT1 CHEK2 UFM1 XPNPEP3 SLC1A7 LRP5L COL18A1 ARL6IP4 LINC01620
TMEM229B PARP16 NDUFAF1 NIPSNAP3B OTOL1 HAT1 SYT9 GLIS1 PLD2 LAMB1 ACOT11 SPINT1 NIN ZC3H7A CHML ADARB2 POLR1G TGM3 FCRL3 ERLIN1

Low expression (402):
CMYA5, CCDC7, DCUN1D4, KAT6A, TPGS2, SEC62, MAGEA11, NFIC, NSRP1, CCDC25, TRIB3, KANK2, MTMR12, EFNB2, BEND3, SHE, LIN28A, NLRP12, ANTKMT, GSDME, SMOC1, RCN3, NUCB2, FRMPD1, PRDX6,
TTLL3, SOX6, HDLBP, CWH43, SP3, MDM4, FER1L6, KATNAL1, PRR25, CCNYL1, EIF2AK4, LOC101060817, NRCAM, WIPF3, BTBD8, CPEB4, STK3, ST3GAL6, F7, METTL8, ERLEC1, AKAP11, RHOH, CD101, KCNE3,
OXCT1, URM1, RPS6KA6, MYDGF, HPDL, PIP4K2C, DZIP3, TMEM161A, DDX60L, ZNF593, RHEB, NKPD1, SLC16A4, CHST10, ALPK2, THAP2, DACH2, STEAP1, ZNF200, CREB3L3, ZBTB35, SYT8, CYB561, LOC100509620, NCAPG,
CFAP61, ATP1B4, KANSL3, STAT5B, AGPS, AWAT2, FUT8, HDAC5, TUBB2A, ACADL, PLK5, BBC3, SLC22A16, NEK3, IQGAP2, RNGTT, DBX1, PSMG3, RNF144A, ITGB3BP, NTRK3, TMEM141, AAMP, CPN2, IFI30,
WDR35, FAM169BP, GPR101, STMN1, SERP2, SERP1, ZNF274, POSTN, MROH9, ZNF266, ARFGEF3, EIF2A, CTIF, ABCG1, FDPS, TRAPPC13, FCAR, NUDT9, ULK4, ANAPC2, ZNF366, MALRD1, ARL10, SELENOT, XPOT,
PSMA5, WDPCP, RNFT1, SPATC1, WFS1, MYOG, CCR6, ANKUB1, GAN, NT5M, LFNG, NIM1K, KIAA0825, NOSTRIN, CLIP3, WDFY4, ALOX5, SLCO4A1, FZD4, MIR1915HG, HAND1, SFT2D2, PRKD3, TMEM18, ZNF667,
UBE2U, SMYD3, KLC3, NLRX1, NMNAT2, GUCY1B1, DUSP16, DFFB, C9orf40, CDK19, BIK, CPSF4L, TSPAN33, BTG1, THADA, TREM2, SPMIP7, STARD4, NOTUM, WDR77, SECISBP2L, LRRC15, NPSR1, BOLA1, MTCL2,
GRM1, EREG, NOG, ADAMTS5, IGF2R, DNAJB9, GUK1, RASSF9, GCK, NHERF1, LINC01600, YBX3, POLR1F, TRIAP1, NME7, PCDHB14, FKBP2, ANXA6, ACTL8, SPMIP10, ARMC8, KLHL29, IL5RA, LRCH1, SLC10A7,
USP53, CDC42SE1, ATPAF1, PRRX2, SMCO2, NAV1, CSRP2, CSRP1, NPY5R, SNAPC4, CEP63, LIPK, EPHX2, SOS2, SPINK6, GRIK3, ATP2B1, C11orf52, WASF3, POLR3GL, TMEM71, PUS3, ABCB7, TMEM138, STRIP2,
SWT1, KCNT2, CTXN2, SLC6A3, LOC101060835, ENDOG, SPRY4, LDLRAP1, SHANK1, PPP3R2, PPP3R1, EMILIN2, RXFP3, PDIA6, COMMD1, CLCA4, NID2, GSG1L, PEX11B, OR51Q1, COLEC11, SLC19A3, ADA2, ENPEP, TMEM255B,
PDE6D, SLC25A13, KLHL20, KCTD17, MRC2, B3GALNT2, TMPRSS11F, QRICH2, MSL3, C18orf63, METTL24, ELMO2, CNTN6, TUBB4B, IFIT3, RASGEF1A, SIT1, FURIN, FOXN3, CERS6, ACOT12, MPC2, ATP6V1C1, TNN, TIGD6,
ST3GAL2, GFRA2, SPIC, LOXHD1, NAGPA, MIDN, MBD1, CFAP221, HTATIP2, RTL10, GTF3A, VPS53, HDGFL3, FAM76A, PCDHB15, AGPAT2, RNF145, EPHA10, ZNF540, NAAA, SLC5A5, ARHGAP31, MAP9, METTL15, CA14,
SLC71A2, G6PC1, MIR9-1HG, ATF5, GPN3, ZNF606, BACE2, MKNK2, PDC, WDR19, SIGLEC7, LYG2, MMP2, DNAJC19, CCNI2, ACSS2, TMEM168, RNF39, AARS1, ZNF396, GLRA1, NKAIN4, KIF21A, KCNA10, RILP,
NTN4, GABARAPL1, GJB5, RABAC1, ACSF3, SLC27A6, USP1, CILP2, VPS9D1, ZC3H3, G3BP1, WDR46, TIGD4, CANX, SCN9A, POLR3B, KSR2, PRRT3, LRRC37B, MAGI3, C21orf58, LDLRAD2, AAR2, ACAA2, SPATA17,
DGUOK, CLRN3, DIAPH3, JRKL, RRM1, GPT2, C1orf141, ACOT9, AMD1, TRAPPC5, SYT14, ADCY10, PCDH18, MRGPRE, KCND2, SPTBN4, SIGLEC8, TREX2, ZNFX1, CCDC85C, RASA2, SIGLEC14, QSOX2, POFUT3, NRROS,
SLC47A1, PIGX, LDLRAD3, ANXA2R, LTK, FAM114A2, CHRNA7, SLC25A17, PTS, MIA, PP2D1, PRM3, NKAIN2, PRR29, KPNA5, FAM161A, HAX1, ACSS1, IFI44, CBLC, KIAA0513, IL4R, KLC1, ADGRE5, OAT,
ZNF654, CFAP47

Gene set: urinary bladder
A membranous sac in many vertebrates that serves for the temporary retention of urine and discharges by the urethra. (BRENDA Tissue and Enzyme Source Ontology, BTO_0001418)
